microRNA set: positive regulation of endoplasmic reticulum stress-induced intrinsic apoptotic signaling pathway (GO:1902237)
Species: Rattus norvegicus
Database: miEAA, GO Annotations indirect mature

microRNAs (6):
rno-miR-138-5p, rno-miR-140-5p, rno-miR-200a-3p, rno-miR-34a-5p, rno-miR-93-5p, rno-miR-9a-5p
